Organism: Homo sapiens
Source: DIANA-TarBase v9

Targets supported by qCLASH (1):
CHD5

microRNA: hsa-miR-6858-5p
